# Reactive hypoglycemia

Organism: Homo sapiens
Source: Enrichr library DisGeNET
Set type: genes associated with a disease
Resource: https://www.disgenet.org

Genes (15):
PCSK1 IL1B KCNA3 IGF2 TNF SERPINA1 SOD2 GSR PPARA SLC5A2 GCG INS HNF1A MEN1 CACNA1C
